congenital bile acid synthesis defect 5
Homo sapiens, Alliance of Genome Resources disease annotations

A congenital bile acid synthesis defect characterized by hepatomegaly, liver fibrosis and failure, splenomegaly, and elevated plasma levels of bile acid intermediates that has material basis in homozygous mutation in the ABCD3 gene on chromosome 1p21.

Identifier: DOID:0111066
Synonyms: ABCD3-RELATED CONDITION; CBAS5
Parent terms: is a congenital bile acid synthesis defect
Evidence codes: IAGP association of genotype and phenotype; IEA electronic annotation

Associated genes (1):
- ABCD3 (ATP binding cassette subfamily D member 3): implicated, IAGP | implicated via orthology, IEA based on Abcd3 (Mmu)
